# fused incisors

Organism: Mus musculus
Source: Mouse Genome Informatics, Mammalian Phenotype annotations of single-gene genotypes

union of two adjacent incisor teeth in the maxilla and/or mandible

Genes whose perturbation gives this phenotype (1):
- Ehbp1l1 (EH domain binding protein 1-like 1): Ehbp1l1<tm1a(EUCOMM)Wtsi>/Ehbp1l1<tm1a(EUCOMM)Wtsi>

Further genes annotated to more specific terms (2):
Prickle1 Vax1

Identifier: MP:0030474
Synonyms: fusion of incisor teeth; joined incisors
Parent terms: is a abnormal incisor morphology; is a fused teeth
Child terms with annotated genes: fused lower incisors (1); fused upper incisors (1)
